ribosylnicotinamide kinase activity
Mus musculus, Gene Ontology annotations

Catalysis of the reaction: beta-nicotinamide D-riboside + ATP = beta-nicotinamide D-ribonucleotide + ADP + H+.

Identifier: GO:0050262
Synonyms: nicotinamide riboside kinase activity
Parent terms: is a kinase activity; is a phosphotransferase activity, alcohol group as acceptor
Aspect: molecular function
Evidence codes: IBA biological aspect of ancestor; IEA electronic annotation; IGI genetic interaction; ISO sequence orthology; ISS sequence or structural similarity

Genes annotated directly (3):
- Nmrk1 (nicotinamide riboside kinase 1): enables, IGI with Nmrk2 (part of NAD+ biosynthetic process via the salvage pathway) PMID:34403688; IEA; ISS; IBA; 1 more
- Uprt (uracil phosphoribosyltransferase): enables, IBA
- Nmrk2 (nicotinamide riboside kinase 2): enables, IGI with Nmrk1 (part of NAD+ biosynthetic process via the salvage pathway) PMID:34403688; IEA; ISS; IBA; 1 more
